GO term: Golgi cis cisterna
Species: Canis lupus familiaris
Database: Gene Ontology annotations
Description: The Golgi cisterna closest to the endoplasmic reticulum; the first processing compartment through which proteins pass after export from the ER.
Identifier: GO:0000137
Synonyms: Golgi apparatus cis cisterna
Parent terms: is a Golgi cisterna
Child terms with annotated genes: Golgi cis cisterna membrane (2)
Aspect: cellular component
Evidence codes: IBA biological aspect of ancestor; IEA electronic annotation; ISS sequence or structural similarity

Genes annotated directly (5):
- GBF1 (golgi brefeldin A resistant guanine nucleotide exchange factor 1): is active in, IBA
- NECAB3 (N-terminal EF-hand calcium binding protein 3): located in, IEA
- SMPD3 (sphingomyelin phosphodiesterase 3): located in, IEA
- GOLGA2 (golgin A2): is active in, IBA | located in, IEA
- XYLT1 (xylosyltransferase 1): located in, ISS

Further genes annotated to more specific terms (2):
SLC30A7, SLC30A5
